Organism: Rattus norvegicus
Source: Gene Ontology annotations
Aspect: cellular component
Evidence codes: IEA electronic annotation; ISO sequence orthology; ISS sequence or structural similarity

Genes annotated directly (2):
- Phb1: part of, ISS; IEA; ISO
- Phb2: part of, ISS; ISO

GO term: mitochondrial prohibitin complex
A complex composed of two proteins, prohibitin 1 and prohibitin 2 (PHB1/PHB-1 and PHB2/PHB-2) that is highly conserved amongst eukaryotes and associated with the inner mitochondrial membrane. The mitochondrial prohibitin complex is a macromolecular supercomplex composed of repeating heterodimeric subunits of PHB1 and PHB2. The mitochondrial prohibitin complex plays a role in a number of biological processes, including mitochondrial biogenesis and function, development, replicative senescence, and cell death.
Identifier: GO:0035632
Synonyms: mitochondrial inner membrane prohibitin complex
Parent terms: is a inner mitochondrial membrane protein complex
